Organism: Mus musculus
Source: Enrichr library Allen Brain Atlas
Set type: genes expressed above or below the brain average in a brain structure
Resource: http://www.brain-map.org/

Up-regulated or higher (301):
Nlrc4, Srprb, Rhag, Nrbp1, Pex14, Adipor2, Tmc2, Tll1, Ghrh, Rxfp1, Entpd3, Ankrd55, Yipf2, Dennd3, Ftmt, Emd, Nedd1, Atp1b4, Dmbt1, Crp, Hmox1, Gpr141, Hlx, Slc35a3, Nt5c, Myl12b,
Corin, Lcn9, Thtpa, Pon3, Rasgrp3, Ofd1, Gabra6, Mapk12, Mocs2, C2cd2, Otp, LOC100129924, Cnr2, Spp1, Nudt15, Zc3h6, Rel, Ucn, Syt3, Dnajc5b, C1ORF115, H1f8, Fmo5, Bap1, Myo1d,
Stbd1, Tmprss5, Ttbk2, Slc35a4, Med8, Golt1a, Gmps, Utp3, Apobr, Manea, Lats1, Pdlim2, Anln, Panx2, Cnmd, Cstb, Grem2, Glyat, Nsun6, Ufc1, Hapln2, Entpd2, Srfbp1, Fam162a, S100b,
Polh, Vsx2, Lrrc27, Snx6, Sgo1, Ifngr1, Ptpn18, Tcp11l1, Slurp1, Tspan32, Cd320, Hnf1a, Galntl5, Scara5, Jkamp, Pard6g, Adamtsl2, G2e3, Plac8, Pdss2, Plcd4, Slc6a9, Il7r, Apcs, Abcc2,
Gjb1, Ubxn11, Art3, Snx22, Or51d1, Dmrt3, Ncoa4, Tfpi, Rem1, Tshz2, Mast4, Stard10, Llph, Sfn, Capza3, Dnajb7, Atp8b1, Itga2, Dtd1, Frrs1, Napsa, Shox2, Steap2, Prr5l, Senp5,
Rnf115, Or13a1, Rida, Slc2a2, Ube2v2, Musk, C12ORF65, Utp15, Nde1, Ctrl, TAS2R7, Esrrb, Cdca7, Nme5, Tigd4, Ubqln3, Ccdc61, Cd83, Snrpd3, Gphn, Runx1, Zbp1, Kyat3, Ccdc38, Kiss1,
Awat1, Ap3s2, Efcab5, Fam124b, Plaat5, Klhl25, Ly96, Timd4, Aspm, Kctd9, Skp2, M6pr, Slc35h1, Gfral, Tppp2, Noc2l, Isg20, Bcl2l14, Aurka, Psen1, Irf7, Otx1, Zfx, Fbxo33, Ccr4,
Ermp1, Krt40, Zfp2, Atpsckmt, Pnpo, Slc4a8, Naa50, Eif4e2, Thumpd2, Smpdl3a, Cog5, Pdzk1, Rag2, Wwp2, Mrps11, Mrgprx2, Mbtps2, Eppin, Cldn22, Dmbx1, Nobox, Minpp1, Sox6, Myom3, Cimap1a,
Mrpl22, Slc38a4, Mcf2, Zdhhc12, Ckap2l, Antkmt, Spast, Olig3, Fggy, Aicda, Hnf4g, Mill2, Edil3, Itgad, Traf3, Cpap, Gmeb2, DUSP13, Tssc4, Pbx1, Frs3, Mmaa, Micos10, Cdhr3, Otos,
Ninl, Lrp2bp, Hars1, Trim42, Slc38a12, Hpx, Xcl1, Foxi1, Minar1, Prpf4, Pou2af1, Esyt1, Catsper2, Msto1, Pdcd6, Rnf128, Hcrtr2, Ankrd35, Bdkrb2, Pax8, Slc36a4, Fbln7, Gabpa, Gnrhr, Zfp217,
Il4, Bivm, Optn, Lipa, Tfr2, Kif13b, Arhgap28, Palb2, Asb14, Galr2, Hrh1, Nhlrc2, Folr2, Cyth2, Dydc2, Artn, Yars1, Ppil1, Aoc2, Map2k3, Tmco1, ERVFRD-1, Krt84, Syn3, Prdm14,
Agpat3, Srd5a3, Syt4, Armcx5, Kcnk9, Elovl1, Gpr37, Acad8, Fan1, Csf1, C2ORF72, Dcaf4, Baz2b, Atp5mc1, Ppip5k2, Ovca2, Ankrd28, Sdr39u1, Elf4, Pou2af3, Veph1, F10, Pdik1l, Fcf1, Myh7

Down-regulated or lower (300):
Mbl2, Coro1a, Asxl3, Trp53i11, Pla2g3, Exoc3l2, Tbc1d16, Itk, Hs2st1, Leng8, Tlcd4, Eif4ebp1, Tmem116, Tbc1d10a, Mc2r, Taf8, Nek11, Scly, Mmp13, Prr23a1, Pck2, Slc47a1, Polr1d, Fndc7, Mcoln2,
Rcn3, Scn3a, Wdr83, Errfi1, Htra3, Nat14, Timm17b, C10ORF90, Hebp1, Gpr3, Rgs9, C5ORF47, Ttc22, Ptpn13, C6ORF165, Nrap, Rsl24d1, Bhmt, Osbpl10, Tmem8b, Foxo1, Rassf10, Cnga2, Epc2, Rfesd,
Apoh, Spata4, Usp27x, Rfwd3, Fam89a, Slc25a47, Scn5a, Rnf5, Zfp14, Cdca3, Tdg, Sack1a, Il31ra, Cytip, Csf3, Rab23, Apof, Icam2, Upp2, C2ORF80, Copb1, Narf, Zgpat, Or1q1, Tmem88,
Trappc9, Kcns2, Utp4, Matn4, Pogk, Ucp2, Gpr156, Ddx46, Fcamr, Araf, Dcst1, Pcdha7, Utp23, Igfbp5, Scamp4, Gdf6, Dpp7, Pik3r6, Mfap5, Mei4, Nherf1, Polr1g, Nkd1, OR7C2, Sult2b1,
Tmem150a, Frmd6, C19ORF70, Dbf4, Naa35, Baz1b, Neto2, Tbpl2, Igsf9, Fam32a, Cxcl17, Ceacam19, Prnd, Parp8, Nckap1l, Lrrc32, Hltf, Nlrp6, C12ORF71, Emilin1, Fgfr4, Alox12b, C21ORF91, Sds, Lect2,
Klk4, C1rl, Lipm, Pirb, Unc13b, Klhl28, Pcdhb3, Chtf8, LOC728637, Lrg1, Cpt1b, Larp7, Fgd6, Heatr5a, Hsd11b2, Mrpl38, Angel1, Sdhaf4, Ankrd7, Ripk1, Usp30, Igsf6, Krt80, Or1b1, C15ORF43,
Galt, Loxl1, C16ORF46, Tnfrsf13c, Fam161b, Nkg7, Slc2a9, Pdk1, Pdxp, Med13l, Aadat, Celf3, Fam133b, C11ORF54, Plxnc1, Mis12, Pou1f1, Mpig6b, Pank3, Aacs, C10ORF32, Arhgap45, Mfap3, C17ORF97, Dclre1b,
Eng, Lsm6, Dnaaf4, ZNF777, Il5ra, Gatd1, C2cd2l, Ppp1r42, Rbm12, Ciao3, C17ORF53, Or10p1, Cdca5, Doc2b, Gtf2a2, Zfp36, Agpat1, Wfdc2, Erp27, Slc3a1, Sh3tc2, Gpr4, Nemp2, Cxcr3, C2ORF49,
Ptk2, Gpr26, Plekhf1, Map3k15, Fbxl14, Pdia5, Lyl1, Or4b1, C11ORF49, Pla2g1b, Mpv17l2, Col18a1, Spem1, Nop16, Lsm1, Troap, Ky, Pros1, Zfp422, Wdr64, Slc9a3, Klf10, Myom1, Mboat2, Mtx1,
Morn4, Piga, Ap1s3, Sypl2, Alg3, C21ORF2, Wfdc5, Aadac, Lrrc2, 1700024G13Rik, Svbp, Bspry, Rptn, Mgat1, Cdx1, Cacng3, Morc1, Klk12, Lhfpl4, Chst3, Mob3a, Gpr39, Asb17, Mynn, Kcne5,
Gja4, Atf7ip, Sike1, Ap1s2, Gtsf1, Osgep, Spmip8, Fbxo43, Dgkk, C1ORF111, St8sia2, Zfp629, Isl2, Fbxl20, Tm9sf1, C1ORF56, Serinc4, Bicdl2, Moxd1, Fgg, C2ORF73, Polr2d, Apobec4, Mfap2, Tram1,
Tesk2, Wdr38, Ccnl2, Slc38a5, Lyrm2, Heca, KIAA1024L, Thbs1, Rgmb, Tcea1, Cst5, Prrc1, Fbxl12, Rxfp3, Fcna, Rangrf, Polr3f, Dpyd, Cps1, Or4q3, Dek, Ctps2, Ifi35, Tmem213, Cdh26

Gene list: r6 part of basomedial reticular formation
